Organism: Mus musculus
Source: miEAA, GO Annotations indirect mature

microRNAs (11):
- mmu-miR-190a-5p
- mmu-miR-24-3p
- mmu-miR-26a-5p
- mmu-miR-34b-5p
- mmu-miR-425-5p
- mmu-miR-466d-5p
- mmu-miR-466i-5p
- mmu-miR-466k
- mmu-miR-466l-5p
- mmu-miR-758-3p
- mmu-miR-9-5p

microRNA set: zinc ion import into organelle (GO:0062111)
